# mmu-miR-467b-5p

Organism: Mus musculus
Source: RegNetwork

Targets (503):
4930579C12Rik, a, Abca5, Abhd16a, Abhd3, Ablim3, Abraxas2, Acap2, Acer3, Actl6a, Adam23, Adamts5, Adamts8, Agk, Agps, Ak2, Akap6, Ambn, Amigo2, Ankib1, Ankrd13b, Ankrd44, Ano1, Apc, Appl1,
Arhgap24, Arhgap6, Arhgef12, Arhgef17, Arhgef40, Arhgef7, Arid2, Arid4a, Arid4b, Arid5b, Ark2n, Arl6ip6, Arpc3, Arx, Asap1, Asf1a, Asrgl1, Asxl2, Atf6b, Atp2c1, Atp6v1a, Atxn1, Atxn1l, Avl9, B3galt2,
B3glct, BC048403, Bcar3, Bcl11a, Bcl6, Bcor, Birc3, Blcap, Bloc1s5, Boc, Btaf1, Btbd7, Btg1, C1galt1, C87436, Cabs1, Cacnb3, Cacnb4, Cadm1, Calm2, Camta1, Cap1, Capn13, Caprin2, Casd1,
Catspere2, Cavin3, Cbx5, Ccar2, Ccdc102a, Ccdc50, Ccdc88a, Cd81, Cdk19, Cdk2, Cdkn1a, Cds2, Celf2, Cep152, Cep295, Cep83, Cfap58, Chst2, Cipc, Clock, Clvs1, Cnga2, Cnksr3, Cnot12, Cnot7,
Cnr1, Col22a1, Cpeb1, Cramp1, Creb1, Crem, Csde1, Csnk1g1, Cttnbp2nl, Ctxn3, Cul1, Cux1, Cxadr, Cxcl13, Cxcr4, Cyp20a1, D630008O14Rik, Daam1, Dazap2, Dcaf6, Dcaf7, Dcun1d3, Ddias, Dennd2b, Dkk1,
Dll1, Dmrtc1c1, Dnajb3, Dph6, Dpp8, Drp2, Dst, Dynlt2b, E2f2, E2f7, Ebag9, Eda, Ednrb, Eef1b2, Efemp1, Egr3, Elac1, Elavl2, Elf2, Elf4, Elovl3, Emc3, Eml6, Epb41l2, Epc1,
Epha2, Epha4, Eps8, Ets1, F3, Faf1, Fam78a, Fam98a, Fbxl14, Fbxo30, Filip1l, Fkbp1b, Fmr1, Fosb, Foxf2, Foxj3, Frs2, Fut9, G3bp2, Gabarap, Gabrb3, Gid4, Glcci1, Glod4, Gls,
Gm11992, Gm7334, Gmnc, Gpr158, Gpr183, Gpr88, Gpx6, Gsk3b, Hacd2, Harbi1, Hat1, Hbp1, Hddc3, Hecw2, Herc2, Hic2, Hif1an, Hivep2, Hlx, Hmbox1, Hmgb2, Hnrnpul2, Hp1bp3, Hs3st1, Igf1,
Igf2r, Ikzf2, Il6st, Il7, Ino80d, Insc, Iqcf3, Iqgap1, Irf2, Irf2bp2, Irx5, Itgav, Itgb4, Itpr1, Itsn1, Jakmip1, Kat6a, Kbtbd2, Kcna1, Kcnd2, Kctd3, Kdm1b, Kdm2a, Khdc4, Kif1b,
Kit, Kmt2a, Kmt2e, Kpna3, Kremen1, Lamp2, Larp4, Lats2, Lbp, Lclat1, Lcorl, Ldoc1, Lefty1, Lemd3, Leprotl1, Lhx6, Lin28b, Lin52, Lmx1a, Lrig2, Lrp2, Lrrc4c, Lrrd1, Lyrm7, Magea10,
Map1b, Mapk10, Marchf6, Mark2, Mast4, Mbd1, Mbd2, Mblac2, Mbnl1, Mbtd1, Mef2a, Mef2c, Megf11, Mepce, Mex3a, Mfap3l, Mga, Mier3, Mllt3, Mmd, Mob1b, Mospd1, Mpc1, Mrpl30, Ms4a4b,
Mtmr4, Mtus1, Mup1, Mup2, Mup20, Mup3, Mup4, Mup5, Mxi1, Myl6b, Mylk, Myocd, Myoz2, Myrf, Ncoa7, Ndel1, Ndn, Ndnf, Necap1, Neo1, Nfia, Nfib, Nfic, Nfya, Nhsl1,
Nodal, Nol4l, Nol7, Nr2f2, Odz2, Opa1, Parp8, Pcf11, Pcmt1, Pcnx4, Pcsk7, Pdcd5, Pdik1l, Phf20l1, Pikfyve, Pja2, Pkd2l1, Plin2, Plxnc1, Polq, Ppfia1, Ppp1r10, Ppp1r1b, Ppp1r9a, Ppp2r2a,
Prdm1, Prdm16, Prdm4, Prdm8, Prdx3, Prim1, Prss23, Psg18, Pten, Ptprd, Qki, R3hdm1, Rab11a, Rab11fip1, Rab21, Rab2a, Rab32, Rab5c, Rab9b, Rad21, Ralgds, Rbbp6, Rbl2, Rbm33, Rbmx,
Rc3h2, Relch, Ret, Rhobtb1, Ric3, Rlf, Rnf144a, Rnf145, Rnf19b, Rnf20, Rnf216, Rnf220, Rnf38, Rngtt, Rorb, Rp2, Rpia, Rps3, Rsbn1l, Rtn1, Rtn4, Ryr2, Sash1, Sat1, Sdcbp,
Sdr9c7, Sec11a, Secisbp2l, Set, Setd5, Ski, Skida1, Slain1, Slc17a6, Slc2a12, Slc33a1, Slc4a7, Slc4a8, Slc6a15, Slco1b2, Slitrk6, Smarcc2, Smchd1, Smndc1, Snai2, Snrk, Snw1, Snx12, Socs5, Son,
Sorbs2, Sp3, Sp4, Sparcl1, Spdl1, Spin4, Spop, Sptbn1, Srek1ip1, Srgap3, Srgn, Ssr2, Ssu2, St8sia2, St8sia4, Stbd1, Stil, Stim2, Stk11ip, Stk38l, Stx7, Supt20, Suv39h1, Syde1, Syncrip,
Syt6, Taf4b, Tafa1, Tanc2, Taok1, Tapt1, Tardbp, Tbc1d4, Tbca, Tbx22, Tent4b, Terf2, Tesk2, Tfap4, Thbs1, Thsd7a, Timp3, Tiparp, Tmem41a, Tmod1, Tmub1, Tnrc6b, Tnrc6c, Tox3, Trak1,
Trappc8, Trim44, Trp63, Trps1, Tspan1, Ttc24, Ttll7, Tubal3, Ube2a, Ube2b, Ube2z, Ube3a, Ubn2, Uchl5, Ugcg, Unc13b, Unc5a, Unc5d, Upp2, Usp9x, Vegfa, Vim, Vps26a, Wdr1, Wdr7,
Wnt5a, Ythdc2, Ythdf3, Zbtb18, Zbtb41, Zbtb7a, Zc3h6, Zcchc2, Zdhhc17, Zfhx3, Zfhx4, Zfp148, Zfp354c, Zfp367, Zfp384, Zfp521, Zfp526, Zfp532, Zfp661, Zfp68, Zfp704, Zfp711, Zfp92, Zfx, Zmym3,
Znrf3, Zswim8, Zxdb
